S-nitrosoglutathione reductase (NADH) activity
Rattus norvegicus, Gene Ontology annotations

Catalysis of the reaction: S-nitrosoglutathione + NADH + H+ = S-(hydroxysulfenamide)glutathione + NAD+.

Identifier: GO:0080007
Parent terms: is a oxidoreductase activity, acting on the CH-OH group of donors, NAD or NADP as acceptor
Aspect: molecular function
Evidence codes: IEA electronic annotation; ISO sequence orthology; ISS sequence or structural similarity

Genes annotated directly (2):
- Adh5 (alcohol dehydrogenase 5 (class III), chi polypeptide): enables, ISS; IEA; ISO
- Akr1a1 (aldo-keto reductase family 1 member A1): enables, IEA; ISO
